Organism: Homo sapiens
Source: ChEA3 tissue library, heart
Content: genes co-expressed with the factor in samples of this tissue

Co-expressed genes (300):
DDX31, NIP7, XRN2, SLC37A3, SDAD1, CTPS1, TDG, DDX20, ARF3, NIPA2, TLCD3A, RCN2, RNF4, SLBP, SLC35B4, OTUB2, DCAF13, RRP1B, USP14, CHD1L, ZBED4, SMARCD1, SRC, IFT52, SLC31A1,
TPGS2, ZNF391, HMGXB4, ELAPOR2, CCT2, NUDT5, PAPSS1, KYAT3, IDH1, QSOX2, CENPS, SF3A3, ZNF281, DSCC1, MINPP1, DDX47, LRRC8D, LDAH, PLPP6, ISG20L2, GTPBP4, PHF13, VPS33B, JPT2, RAN,
MTMR2, IARS1, STT3A, MPZL1, SRPK1, MREG, RAB8A, GTF2H3, TOMM34, PAICS, CHAMP1, AIRIM, JADE3, TCTN3, ACTL6A, CDK5R1, SEC24A, LYPD6B, PIERCE1, DLG5, KIAA0753, PHF23, PABPC1L, YTHDF1, CDK7,
HMGCR, TSR1, ETV5, AHCYL1, ZFP69B, BFAR, MEX3C, DDX55, RPN2, ALG8, BLMH, PPIA, DDX27, ZNF425, NLN, NUDT11, TULP3, PSTK, TMBIM6, TIGD2, CCT5, ZNF473, GAREM2, SV2A, DIAPH3,
APTX, ARL6IP1, TTC9C, SPRING1, GANAB, ZBTB2, TM6SF2, PIP5K1A, WDR43, WDCP, NPM1, ADAMTS12, CNN3, ENOPH1, LRRC42, UTP18, PRRC1, TOR1A, PPAT, WDR53, CLP1, CHEK1, KPNB1, CCDC77, DDX52,
NUP50, PRKCI, CBX1, PAWR, POLR3C, SPIN3, CAD, ZNF740, RAE1, ZNF317, ZSCAN21, TLCD1, ATIC, ACP1, TIPIN, EML4, RFWD3, AAGAB, GDI2, ZBTB24, DENR, DCLRE1B, ACACA, DUSP12, ACAT2,
CELSR3, RARS2, CYFIP1, GBA1LP, CDC23, XPOT, ENC1, UCK2, ELOVL6, ORMDL1, DDX42, SLC29A3, BUB3, ALG2, GMPR2, XXYLT1, DZIP1, SNX5, DBF4, TMEM183A, LPIN2, GEMIN4, ALG3, GOLGA7, YARS1,
PPP1R8, CBS, SNX24, SMC3, ERCC2, RPL6, C1GALT1, GSTZ1, OXSR1, MED1, YARS2, NOLC1, TAF1B, POP1, NKRF, HLCS, TMEM181, PLEKHA8P1, PGBD1, ELOVL4, SGPL1, HS2ST1, C1orf52, RBM15B, YWHAZ,
TWNK, RUVBL1, GNPDA1, ZNF202, RP4-740C4.5, BORA, PDCD11, ZWILCH, KDELR1, SLC35F2, URB2, GLB1L, B4GALT4, EXTL2, ZNF195, EPOP, ENAH, ZNF334, CLIP3, PNO1, PPP1R10, TRIAP1, UMPS, NSF, CCNJ,
TTLL4, NRBF2, ATMIN, EFNA4, HMGN1, CNOT9, USP27X, ADAT2, TVP23C-CDRT4, IGF2BP2, ZNF215, FZD7, SUMO1, GART, MASTL, DPAGT1, MARS1, ZIK1, SLC71A1, CLINT1, NONO, TRAF3, LTV1, PABPC1, PASK,
CCNE1, AP2B1, UTP3, PLAA, PIGW, ABHD17B, HNRNPC, WASF3, ZNF561, CDK4, CPSF3, ALG1, PHAX, PIANP, FAM86C2P, SQLE, STK36, MGME1, CAPRIN1, APEX1, SRP72, EEF1B2, PCNA, PTPRF, ERGIC3,
ABHD17C, ALDH7A1, SF3B2, FBXO17, PTBP1, CSNK2A2, OSTC, CSTF3, TP53I11, ZC3H15, SEC23IP, BRD8, RBBP9, NSUN2, PAQR8, TRMT6, HAUS1, CEP72, POGLUT2, CCDC6, TP53, RTCB, RNF216P1, ZBTB9, MRM2

Transcription factor: E2F3 (E2F transcription factor 3)
